Organism: Rattus norvegicus
Source: Gene Ontology annotations
Aspect: biological process
Evidence codes: IBA biological aspect of ancestor; ISO sequence orthology; ISS sequence or structural similarity

Genes annotated directly (3):
- Zdhhc3 (zDHHC palmitoyltransferase 3): involved in, ISO
- Spata7 (spermatogenesis associated 7): involved in, ISS; ISO
- Pcare (photoreceptor cilium actin regulator): acts upstream of or within, ISO | involved in, IBA

Genes annotated directly: acts upstream of or within, ISO (4):
Tulp1, Tub, Bbs4, Rom1

GO term: protein localization to photoreceptor outer segment
A process in which a protein is transported to, or maintained in, a location within a photoreceptor outer segment.
Identifier: GO:1903546
Synonyms: protein localisation in photoreceptor outer segment; protein localisation to photoreceptor outer segment; protein localization in photoreceptor outer segment
Parent terms: is a protein localization to non-motile cilium
